Organism: Homo sapiens
Source: Harmonizome dataset GO Biological Process Annotations 2025
Set type: biological process
Association: gene-biological process associations from curated gene annotations
Measurement: association by literature curation

Genes (10):
- ABCA1 (ATP binding cassette subfamily A member 1)
- ABCA7 (ATP binding cassette subfamily A member 7)
- APOA1 (apolipoprotein A1)
- APOA2 (apolipoprotein A2)
- APOE (apolipoprotein E)
- APOM (apolipoprotein M)
- PRKACB (protein kinase cAMP-activated catalytic subunit beta)
- PRKACG (protein kinase cAMP-activated catalytic subunit gamma)
- PRKCA (protein kinase C alpha)
- ZDHHC8 (zDHHC palmitoyltransferase 8)

Gene list: high-density lipoprotein particle assembly
The aggregation and arrangement of proteins and lipids to form a high-density lipoprotein particle. (Gene Ontology, GO_0034380)
Link: http://amigo.geneontology.org/amigo/term/GO:0034380
